Disease: autosomal recessive spinocerebellar ataxia 13
Species: Rattus norvegicus
Database: Alliance of Genome Resources disease annotations
Description: An autosomal recessive cerebellar ataxia that is characterized by delayed psychomotor development beginning in infancy and that has material basis in homozygous mutation in the GRM1 gene on chromosome 6q24.
Identifier: DOID:0080062
Synonyms: SCAR13
Parent terms: is a autosomal recessive cerebellar ataxia
Evidence codes: IEA electronic annotation

Associated genes (1):
- Grm1 (glutamate metabotropic receptor 1): implicated via orthology, IEA based on GRM1 (Hsa), Grm1 (Mmu)
